pimr62
Danio rerio, FishEnrichr library GO Biological Process 2018

Set type: genes annotated to a Gene Ontology biological process

Genes (53):
- pimr76 (Pim proto-oncogene, serine/threonine kinase, related 76)
- bdnf (brain derived neurotrophic factor)
- nes (nestin)
- pimr109 (Pim proto-oncogene, serine/threonine kinase, related 109)
- pimr58 (Pim proto-oncogene, serine/threonine kinase, related 58)
- pimr81 (Pim proto-oncogene, serine/threonine kinase, related 81)
- ddr2l (discoidin domain receptor family, member 2, like)
- alk (ALK receptor tyrosine kinase)
- pimr59 (Pim proto-oncogene, serine/threonine kinase, related 59)
- pimr67 (Pim proto-oncogene, serine/threonine kinase, related 67)
- pimr80 (Pim proto-oncogene, serine/threonine kinase, related 80)
- pimr201 (Pim proto-oncogene, serine/threonine kinase, related 201)
- mcm5 (minichromosome maintenance complex component 5)
- tfap2b (transcription factor AP-2 beta)
- pimr65 (Pim proto-oncogene, serine/threonine kinase, related 65)
- pimr209 (Pim proto-oncogene, serine/threonine kinase, related 209)
- erbb3a (erb-b2 receptor tyrosine kinase 3a)
- pimr83 (Pim proto-oncogene, serine/threonine kinase, related 83)
- pimr75 (Pim proto-oncogene, serine/threonine kinase, related 75)
- pimr69 (Pim proto-oncogene, serine/threonine kinase, related 69)
- erbb3b (erb-b2 receptor tyrosine kinase 3b)
- pimr63 (Pim proto-oncogene, serine/threonine kinase, related 63)
- grinab (glutamate ionotropic receptor NMDA type subunit associated protein 1b)
- ddr2b (discoidin domain receptor tyrosine kinase 2b)
- pimr82 (Pim proto-oncogene, serine/threonine kinase, related 82)
- pimr214 (Pim proto-oncogene, serine/threonine kinase, related 214)
- pimr68 (Pim proto-oncogene, serine/threonine kinase, related 68)
- pimr64 (Pim proto-oncogene, serine/threonine kinase, related 64)
- ddr2a (discoidin domain receptor tyrosine kinase 2a)
- ephb1 (EPH receptor B1)
- pimr70 (Pim proto-oncogene, serine/threonine kinase, related 70)
- pimr105 (Pim proto-oncogene, serine/threonine kinase, related 105)
- spast (spastin)
- pimr79 (Pim proto-oncogene, serine/threonine kinase, related 79)
- pimr66 (Pim proto-oncogene, serine/threonine kinase, related 66)
- LOC100333446 (serine/threonine-protein kinase pim-2-like)
- LOC568866 (serine/threonine-protein kinase pim-1-like)
- lmtk2 (lemur tail kinase 2)
- arhgap10 (Rho GTPase activating protein 10)
- pimr212 (Pim proto-oncogene, serine/threonine kinase, related 212)
- pdgfra (platelet-derived growth factor receptor, alpha polypeptide)
- pimr85 (Pim proto-oncogene, serine/threonine kinase, related 85)
- wnt11 (wingless-type MMTV integration site family, member 11)
- pimr78 (Pim proto-oncogene, serine/threonine kinase, related 78)
- pimr60 (Pim proto-oncogene, serine/threonine kinase, related 60)
- pimr108 (Pim proto-oncogene, serine/threonine kinase, related 108)
- si:ch211-57m13
- ephb6 (eph receptor B6)
- pimr88 (Pim proto-oncogene, serine/threonine kinase, related 88)
- cln3 (CLN3 lysosomal/endosomal transmembrane protein, battenin)
- lef1 (lymphoid enhancer binding factor 1)
- ephb3
- pimr106 (Pim proto-oncogene, serine/threonine kinase, related 106)
